Transcription factor: LIN28B (lin-28 RNA binding posttranscriptional regulator B)
Species: Homo sapiens
Database: ChEA3 tissue library, other lower GI
Content: genes co-expressed with the factor in samples of this tissue

Co-expressed genes (300):
RPL23AP74 HMGN2P30 SKOR1 RP11-834C11.7 RP11-611O2.3 HSD3B1 TTC6 RSU1P3 SIGLEC6 ALPP ZNF839P1 RP11-119J18.1 RP3-370M22.8 UBE2L2 H3C1 RP11-98L12.2 CD99P1 AGAP13P ENPP7P2 PRSS51 CHRNB2 DCP1A STRIP1 ATXN3L RP11-69H7.2
ENPP7P4 RP11-433C9.3 RP11-15B24.3 XKR7 STPG4 HCG27 SPTLC1P1 RP11-231C14.6 RP11-100G15.12 RP11-403I13.4 MRPS6P2 DEFB109B RTL1 OR8B1P CTC-250P20.2 HNRNPA1P7 DEFB109D RP11-885B4.2 PTMAP4 PARGP1 AC007228.8 CTD-2547E10.6 RP11-84A14.6 PDZK1P1 PGBD4P3
RP11-574E24.3 TMEM247 NBPF5P ZNF705EP BP-2171C21.2 RP11-586K12.13 ANTXRLP1 RBMY2TP PPP1R2P1 AC096579.13 GS1-600G8.4 TRGV4 AC130709.1 AKR1C8 ST3GAL1P1 ENPP7P7 SLC25A24P1 PKD1L3 CEACAM20 VENTXP6 TRGV3 LILRP2 RP11-481L19.2 OR5BK1P RP5-1059H15.1
AC025263.3 TRBV27 CYP4F23P ENPP7P3 MOXD2P ANTXRL CTXN2 ZBTB32 RP11-403I13.9 LRRC77P RP11-50E11.2 CH17-478G19.2 TRGV1 BMS1P7 GPR79P FAM187B2P API5P2 RP11-23J9.6 FAM74A3 BMS1P21 HSFY2 RP11-481L19.3 CCDC179 HCG22 RP11-690I21.3
CPLX3 RP11-12A20.11 RP1-172N19.1 RP11-440I14.4 RP11-1223D19.2 PFN1P3 RP11-23J9.7 RPS9P1 RNY4P13 SERPINA15P RP11-343C2.9 RP11-141C7.5 TRBV11-1 AC010642.2 HMGN2P47 RP11-303G3.6 KRT89P SNX18P26 RP11-382B18.5 RP11-123K3.4 XX-FW81066F1.2 SLC25A24P2 AC114737.3 SLC6A21P FOXD3
LGALS13 RP11-345F18.1 RP11-402G3.5 NBPF7P GLUD1P6 UBE2Q2P6 HMGN2P28 HMGN2P20 OR10Y1P NBPF4 RBMY2EP RP11-295P9.13 CRYZP2 CCDC196 OR52H2P RP3-465N24.5 RPSAP41 AP005242.1 IMPA1P1 ZBTB45P1 PAGE5 RP11-157L3.6 RPL23AP1 UOX RP11-741G21.1
RPL23AP18 RP5-937E21.8 RP11-262H14.11 NIPA2P1 RP11-508N22.9 CTD-2134P3.2 RP11-128B16.5 LY6L AC073464.7 SULT1A3 PFN1P4 RP11-83J16.3 RP13-210D15.9 AC007283.4 IL36RN MYH1 NFATC3 BMS1P2 PARG RP11-505K9.4 RP11-495P10.9 NBPF6 RP11-495P10.10 OR5BT1P SMURF2P1
RP11-576N17.3 RP11-6L6.2 PPP2R2D BTG1P1 OOSP1 RP11-474N8.9 AP1B1P1 AP002884.2 AC092835.2 AL365273.1 HMGN2P27 RBBP4P2 RPL23AP51 AC090958.5 UBE2L4 RP11-369J21.13 FADS2B NME2P1 C5orf67 RP11-64D22.5 KCNN2 RP4-614O4.11 CTC-479C5.6 HMGN2P35 HNRNPA1P62
TRGV5 PFN1P9 PCBP2P1 RPL23AP11 AC005779.2 FMO2 FAM25A MGAM2 AC144568.4 AC027682.1 RP11-236F9.2 PHB1P8 TRBV11-3 ESRRAP2 MALL SMIM35 RP11-529I21.2 OR5BA1P OR2A42 RP11-756A22.7 RP11-550I24.3 CDRT15 RP11-454P7.3 RP11-15B24.5 RP11-141C7.2
RP11-214K3.25 IFNWP19 OR8T1P BMS1P3 PARP4P3 ACKR5 SNX18P2 MYADML2 GLYATL1P1 RP11-72I2.1 KCNJ10 NLRP3P1 FAM238A RP11-536C10.20 ACOT6 HNRNPA1P9 CCDC150P1 AC010547.9 CTC-527H23.1 ACSM4 HNRNPA1P17 FBP2 RP11-206L10.8 ACTN3 AC073135.8
CICP6 AC213203.1 AF011889.5 SPATA20P1 MT1CP SEC16B RP11-453E17.3 RP11-212P7.1 RP11-77K12.5 CTC-295J13.3 TRGV2 NBPF1 AC093724.2 AC243587.1 HMGN2P5 RP11-1281K21.2 RP11-368M16.7 FAM27B IGHVII-44-2 OR2A1 UPP2 RP11-58C22.1 PRIM2 GOLGA8M MED28P7
CTD-2313N18.7 RP11-55J15.2 OR52V1P RP11-392E22.5 LMAN1L RP11-478C6.2 RP11-250H24.2 SVIL2P RP11-848G14.2 AC007389.1 ABCB1 ENDOU AC055876.1 FAM25G PFN1P6 MT1DP BRI3BP PTPRQ PTCHD3P1 IDSP1 RP5-875O13.7 RPS21P4 NPM1P43 ZP3RP PRAC2
